# BICUCULLINE

Organism: Homo sapiens
Source: DGIdb

Targets (7):
- GABRA2 (gamma-aminobutyric acid type A receptor subunit alpha2): inhibitor; GuideToPharmacology
- GABRA1 (gamma-aminobutyric acid type A receptor subunit alpha1): inhibitor; DTC, GuideToPharmacology
- GABRA3 (gamma-aminobutyric acid type A receptor subunit alpha3): inhibitor; GuideToPharmacology
- GABRA5 (gamma-aminobutyric acid type A receptor subunit alpha5): inhibitor; GuideToPharmacology
- GABRA6 (gamma-aminobutyric acid type A receptor subunit alpha6): inhibitor; GuideToPharmacology
- GABRA4 (gamma-aminobutyric acid type A receptor subunit alpha4): inhibitor; GuideToPharmacology
- KCNN1 (potassium calcium-activated channel subfamily N member 1): blocker; GuideToPharmacology
